Organism: Mus musculus (genes given as human orthologs)
Source: Harmonizome dataset ENCODE Transcription Factor Binding Site Profiles
Set type: transcription factor binding site profile
Association: gene-transcription factor binding site profile associations by binding of transcription factor near transcription start site of gene in cell line
Measurement: transcription factor DNA-binding by ChIP-seq

Genes (2164):
AAAS, AADAT, AANAT, ABCA1, ABCA2, ABCA3, ABCB8, ABCC5, ABCC8, ABHD13, ABHD14A, ABHD14B, ABHD16A, ABHD17A, ABHD18, ABI1, ABLIM3, ABR, ABRAXAS1, ABT1, ABTB2, ACBD4, ACBD5, ACCSL, ACE,
ACHE, ACOT11, ACOT2, ACOT9, ACP5, ACSS2, ACTL9, ACTR1A, ACYP2, ADAM12, ADAM32, ADAM5, ADAM9, ADAMTS10, ADAMTS15, ADAMTS16, ADAMTS17, ADAMTSL2, ADAMTSL4, ADAMTSL5, ADAP1, ADAR, ADCK5, ADCY3, ADCY7,
ADGRB1, ADGRB2, ADGRE1, ADGRF3, ADGRV1, ADH1A, ADHFE1, ADI1, ADISSP, ADK, ADNP, ADORA2B, ADPRHL1, ADRA2A, ADRA2B, ADRM1, ADSS1, AFF3, AFMID, AFTPH, AGO2, AHCYL1, AHCYL2, AHDC1, AHNAK,
AHSA1, AIP, AIPL1, AIRE, AJM1, AJUBA, AK8, AKAP14, AKAP8L, AKR1E2, AKT1, ALDH5A1, ALDH7A1, ALDH8A1, ALG10B, ALKBH4, ALKBH7, ALLC, ALMS1, ALOX12P2, ALPK1, ALPL, ALS2, AMDHD1, AMH,
AMIGO3, AMN, AMZ2, ANAPC7, ANGPTL6, ANKDD1B, ANKLE1, ANKRD13B, ANKRD13D, ANKRD17, ANKRD2, ANKRD33, ANKRD39, ANKRD40, ANKRD44, ANKRD45, ANKRD52, ANKRD6, ANKRD63, ANKS1A, ANKS3, ANTXR1, AOC2, AOX1, AP1M1,
AP1M2, AP3D1, AP3M1, AP4E1, AP5B1, AP5S1, APBA1, APEH, APEX2, APLF, APMAP, APOA1, APOB, APOBEC2, APOBEC3B, APOL2, APOLD1, AQR, ARCN1, ARF5, ARHGAP19, ARHGAP26, ARHGAP30, ARHGAP4, ARHGAP40,
ARHGAP45, ARHGAP9, ARHGDIA, ARHGEF12, ARHGEF16, ARHGEF40, ARID2, ARID3A, ARK2N, ARL2, ARL4A, ARL5C, ARL6IP5, ARMC10, ARMC12, ARMC5, ARMC7, ARMC9, ARPC3, ARPC5, ARRB2, ARRDC2, ARRDC3, ART4, ARTN,
ASAP2, ASB16, ASB18, ASB3, ASB4, ASB6, ASCL5, ASF1B, ASGR1, ASIC1, ASIC5, ASL, ASNSD1, ASPHD1, ASPNAT, ATAD1, ATAD2B, ATF3, ATG101, ATG16L1, ATG9B, ATL1, ATL2, ATOH8, ATOSB,
ATP11A, ATP11B, ATP11C, ATP2B4, ATP2C2, ATP5F1D, ATP5MC2, ATP5MF, ATP5PB, ATP6V0C, ATP6V0D1, ATP6V0E2, ATP6V1G2, ATP7A, ATP8B1, ATP8B2, ATP9A, ATPSCKMT, ATRAID, ATXN1, ATXN7L1, ATXN7L3, AVPR1A, AZI2, AZIN1,
B3GLCT, B3GNT2, B3GNT3, B3GNT7, B3GNT8, B3GNT9, B4GALNT1, B4GALT7, B9D1, BAK1, BAMBI, BANF1, BASP1, BAZ2A, BBOF1, BBS1, BBS10, BCAS2, BCKDHA, BCL11A, BCL2, BCL2L1, BCL2L11, BCL2L15, BCL6B,
BCL9, BCLAF3, BDH2, BDKRB1, BECN1, BEST1, BHLHE40, BICDL1, BICDL2, BID, BLOC1S3, BLOC1S4, BLTP2, BLVRB, BMP1, BMP8A, BMS1, BNIP2, BOLA1, BOLA3, BORCS5, BPI, BRI3BP, BRIX1, BRPF1,
BSND, BSX, BTBD16, BTBD18, BTC, BTNL10P, BUB1, C11orf16, C11orf86, C12orf42, C12orf43, C12orf56, C12orf57, C15orf40, C16orf46, C17orf78, C18ORF21, C19orf12, C1orf35, C1orf52, C1QA, C1QC, C1R, C1RL, C1S,
C2, C22orf23, C2CD4B, C2CD4D, C4orf33, C4orf36, C4orf46, C4orf51, C5orf15, C6orf118, C8orf82, CA13, CA14, CABIN1, CABP1, CABP2, CABYR, CACNA1S, CACNB3, CACNG5, CACTIN, CALCA, CALCB, CALCOCO2, CALHM5,
CAMK1D, CAMKK2, CAND2, CAPN1, CAPN2, CAPN5, CAPN8, CARHSP1, CARM1, CARMIL1, CARS1, CARS2, CASKIN2, CASP2, CASTOR1, CATSPER4, CATSPERG, CBL, CBLC, CBY1, CC2D1B, CCDC110, CCDC124, CCDC126, CCDC137,
CCDC142, CCDC17, CCDC177, CCDC186, CCDC28A, CCDC38, CCDC42, CCDC71L, CCDC73, CCDC83, CCDC88B, CCDC88C, CCDC97, CCDC9B, CCIN, CCKAR, CCL1, CCL25, CCNA2, CCNC, CCNG2, CCNK, CCNY, CCP110, CCR10,
CCR4, CCT5, CCT6B, CD164, CD24, CD276, CD300LD, CD300LG, CD55, CD6, CD7, CD96, CDC14A, CDC16, CDC40, CDC42BPG, CDC42EP2, CDC42SE2, CDC6, CDC73, CDH10, CDH12, CDH23, CDH24, CDH7,
CDIP1, CDK20, CDK2AP1, CDK2AP2, CDK5R1, CDK5RAP1, CDK5RAP3, CDK6, CDK9, CDKL2, CDKL4, CDKN2B, CDS2, CEACAM1, CEBPA, CEBPB, CEBPD, CELF1, CELF5, CEMIP, CENPB, CENPC, CENPP, CEP104, CEP164,
CEP55, CEP70, CERS1, CFAP100, CFAP20, CFAP210, CFAP276, CFAP77, CFAP97D1, CFC1, CGNL1, CHAC2, CHADL, CHAF1B, CHCT1, CHD1L, CHD9, CHEK2, CHIT1, CHKA, CHMP1A, CHMP7, CHPT1, CHRM1, CHRM4,
CHRM5, CHRNA9, CHRNB2, CHRNB4, CHRND, CHST11, CHSY1, CIAO1, CIAO3, CIART, CIB2, CIB3, CIBAR2, CIDEB, CIMIP5, CIPC, CIROZ, CITED2, CLASP2, CLCC1, CLCN3, CLCN4, CLDN20, CLEC18A, CLEC2D,
CLEC4D, CLEC4G, CLN5, CLPB, CLPP, CLPTM1, CLU, CMC1, CMPK2, CMTM3, CNBD2, CNDP2, CNIH4, CNMD, CNN2, CNNM2, CNNM3, CNTNAP1, CNTNAP5, COA7, COASY, COG1, COIL, COL12A1, COL13A1,
COL1A1, COL1A2, COL23A1, COL26A1, COL5A1, COL6A2, COL7A1, COL9A2, COMTD1, COPG1, COPRS, COQ2, CORIN, CORO2A, COX14, COX15, COX17, COX19, COX6A1, COX6A2, COXFA4L2, CPEB3, CPED1, CPLANE2, CPLX2,
CPSF1, CPT2, CPZ, CRAMP1, CRB2, CRB3, CRBN, CREB3L1, CREBL2, CREBRF, CREG1, CREM, CRH, CRISP1, CRISP2, CRTC3, CRX, CRYZ, CS, CSDC2, CSF2, CSF3, CSHL1, CSK, CSMD3,
CSN1S2BP, CSNK1G1, CSNK2B, CST6, CSTF2, CSTL1, CTCF, CTDSP1, CTDSPL, CTHRC1, CTSA, CTSO, CTU2, CTXN1, CUEDC1, CUL5, CUTA, CUTC, CUX1, CWF19L2, CXCL12, CXCL16, CXCL3, CXCR1, CXCR4,
CXCR6, CXXC1, CYB561, CYB5R3, CYBA, CYBRD1, CYP19A1, CYP1A1, CYP21A2, CYP2W1, CYP4F2, CYREN, DACT3, DAGLA, DALRD3, DAPK1, DAPK2, DAXX, DAZAP2, DAZL, DBNL, DBT, DCAF12L1, DCBLD1, DCTN2,
DCTPP1, DCXR, DDAH2, DDB2, DDIAS, DDIT4, DDO, DDR1, DDX11, DDX19A, DDX20, DDX23, DDX24, DDX27, DDX41, DDX43, DECR2, DEF6, DEFB119, DENND10, DENND2C, DENND2D, DENND6A, DENR, DEPDC7,
DEPTOR, DERA, DFFB, DGCR6, DGKZ, DHRS1, DHRS3, DHRS4, DHRS7B, DHX16, DHX37, DHX57, DHX58, DHX8, DIAPH1, DIDO1, DIP2A, DIP2B, DIPK1A, DISC1, DKK4, DLG3, DLGAP5, DLK2, DLL3,
DLL4, DLX2, DLX3, DMAC2L, DMAP1, DMC1, DMTN, DMWD, DNAH1, DNAJB12, DNAJB14, DNAJB2, DNAJB5, DNAJC12, DNAJC22, DNASE1L2, DNASE1L3, DNER, DNM1, DNMBP, DNMT3A, DNMT3L, DNPEP, DOCK9, DOK4,
DOP1A, DOP1B, DPEP3, DPF3, DPH1, DPP8, DPY19L1, DPY30, DPYSL3, DPYSL5, DRC10, DRC12, DRC3, DSEL, DTWD2, DTX3L, DTX4, DTYMK, DUS3L, DUSP1, DUSP13B, DUSP16, DUSP23, DUSP3, DYNC1LI2,
DYNLL1, DYNLL2, DYRK3, E4F1, EBF4, ECD, ECRG4, ECT2L, EDN1, EDRF1, EEF2, EEF2KMT, EEIG1, EEIG2, EFEMP2, EFNA1, EFNA4, EFNB1, EGLN3, EGR1, EGR2, EGR3, EHBP1L1, EHD2, EHD3,
EHHADH, EID2, EID2B, EIF1AD, EIF1B, EIF2AK1, EIF2AK2, EIF2B5, EIF3F, ELAPOR1, ELF2, ELF3, ELF4, ELF5, ELN, ELOVL4, ELP6, EMILIN2, EMP3, ENC1, ENDOV, ENTPD5, ENTPD6, EOGT, EP400,
EPHA1, EPHA4, EPHB1, EPHB3, EPHB6, EPM2A, EPO, EPOR, EPPIN, EPS15L1, ERAP1, ERBB3, ERCC1, ERCC4, ERCC5, ERCC8, ERFE, ERGIC1, ERH, ERICH6B, ERLEC1, ERLIN2, ERMAP, ERMP1, ERP27,
ESAM, ESR2, ESS2, ETFBKMT, ETFDH, ETS2, ETV2, ETV6, EVA1C, EXO5, EXOC7, EXOC8, EXOG, EXOSC4, EXOSC5, EXT2, EYA2, FAAP20, FABP12, FADD, FADS2, FADS3, FADS6, FAF2, FAM131B,
FAM133B, FAM149B1, FAM151B, FAM156A, FAM161A, FAM167B, FAM171A2, FAM174C, FAM178B, FAM184A, FAM187B, FAM220A, FAM222A, FAM227A, FAM228B, FAM241B, FAM32A, FAM3A, FAM50B, FAM89B, FAM8A1, FANCA, FANCC, FANCE, FASTKD5,
FBL, FBP2, FBXL13, FBXL15, FBXL16, FBXL22, FBXL6, FBXO10, FBXO11, FBXO16, FBXO33, FBXO34, FBXO41, FBXO43, FBXO47, FBXO6, FBXO7, FBXW5, FCHO2, FCN1, FEM1A, FERMT3, FES, FFAR1, FGD6,
FGF13, FGF19, FGF7, FGFR2, FHDC1, FHOD3, FIG4, FIGLA, FIMP1, FJX1, FKBP5, FLACC1, FLNB, FLOT1, FLT3LG, FMN1, FMOD, FNDC8, FNDC9, FNTB, FOXA3, FOXD2, FOXJ1, FOXS1, FRAT2,
FRG1, FRS3, FRY, FUCA1, FUT7, FXYD3, FYB2, FZD7, GAA, GAB3, GABBR1, GAD1, GADD45A, GADD45B, GADD45G, GALNT1, GALNT11, GALNT16, GALNTL5, GALP, GALT, GAPDHS, GAREM1, GAREM2, GAS1,
GAS2L1, GASK1B, GATA3, GATAD1, GBGT1, GBP2, GBP3, GCC1, GCG, GCH1, GCSAM, GDA, GDF1, GDF15, GDF2, GDF5, GDNF, GFI1B, GFRA4, GGCX, GGT7, GHR, GIGYF1, GIMAP3P, GIMAP8,
GIMD1, GINS4, GIPC3, GIPR, GJC2, GLI1, GLIPR1L1, GLIPR2, GLIS2, GLOD5, GLRA2, GLYCTK, GMFG, GMPPB, GNA14, GNAI3, GNAT1, GNG10, GNG7, GNG8, GNMT, GNPDA1, GNPTAB, GOLGA2, GOLGA5,
GOLGB1, GOLT1A, GORASP2, GOT1L1, GP9, GPAA1, GPANK1, GPAT2, GPATCH11, GPATCH3, GPHA2, GPR107, GPR108, GPR153, GPR160, GPRASP2, GPRC5B, GPX8, GRIFIN, GRIK4, GRINA, GRK2, GRK5, GRM8, GRN,
GRPR, GSG1L, GSK3A, GSTM1, GSTM2, GTF2H2, GTSF1L, GUCA1B, GUCY1B2, GUK1, GYPA, H1-9P, H2AC13, H2AC20, H2AC21, H2AZ1, H2BC13, H2BC14, H2BC21, H4C11, HAL, HAP1, HAPLN2, HAS2, HASPIN,
HAUS4, HAUS7, HBQ1, HCAR1, HCN3, HCRTR1, HDAC11, HDHD2, HEATR5A, HEATR5B, HECTD2, HECTD3, HEPACAM2, HES1, HES2, HEXB, HGFAC, HIC1, HINT2, HIPK2, HJURP, HK1, HLA-DOA, HLA-DQA1, HLA-E,
HMG20A, HMG20B, HMGCS2, HMGN5, HNRNPUL1, HOGA1, HOMER1, HOMER3, HOOK2, HOOK3, HOXC10, HOXC5, HOXD12, HPCA, HPCAL1, HPS1, HROB, HS1BP3, HSCB, HSD17B10, HSD17B14, HSD17B6, HSD3B7, HSPB9, HTR1A,
HTR3B, HTR6, HYCC2, ICAM2, ICAM4, ICAM5, ID2, IDNK, IDUA, IFFO1, IFIT2, IFITM3, IFNB1, IFT122, IFT140, IFT20, IFT27, IFT46, IFT80, IGF1R, IGFBP3, IGFBP4, IGFBP5, IGSF9, IKBKG,
IL17RD, IL18R1, IL20RA, IL36G, IL6, IL7, IL7R, ILF3, ING5, INHBE, INKA1, INPP1, INPP5E, INPP5K, INSL3, INSL6, INSR, INSRR, INSYN2B, INTS10, INTS4, IPO4, IQCE, IQSEC1, IQUB,
IRAG1, IRAK1, IRAK2, IRAK3, IRF5, IRF7, IRF9, IRGQ, IRS2, ISCU, ISG20L2, ISLR2, ISOC2, ITGA10, ITGA4, ITGA8, ITGB6, ITIH1, ITLN1, ITM2C, ITPA, ITPKB, ITPKC, ITPR2, ITSN2,
IZUMO2, JADE2, JAGN1, JAK2, JAM2, JKAMP, JUN, KATNBL1, KBTBD13, KCNA7, KCNE3, KCNG3, KCNH1, KCNH4, KCNIP1, KCNK13, KCNK15, KCNK4, KCNQ3, KCNRG, KCTD11, KCTD18, KDELR1, KDM1B, KDM7A,
KEL, KHDRBS1, KHDRBS2, KHK, KIAA1549, KIDINS220, KIF17, KIF18B, KIF23, KIF26A, KIF26B, KIFC1, KIFC2, KIFC3, KIRREL2, KLC2, KLC4, KLF1, KLF16, KLF5, KLHDC10, KLHDC2, KLHDC9, KLHL17, KLHL22,
KLHL24, KMT2B, KMT5A, KPNA3, KPNA6, KRABD3, KREMEN2, KRT222, KRTAP10-7, KRTAP12-2, KSR1, L2HGDH, L3HYPDH, LACTB2, LACTBL1, LARP1B, LARP7, LDLRAD4, LETM2, LETMD1, LGALS12, LGALS8, LGI1, LGI4, LGR6,
LIAT1, LIF, LIG4, LIMD1, LIMD2, LIMK2, LIN7C, LIX1, LLGL1, LMO1, LMOD3, LMTK2, LOC100505478, LOC100505767, LOC102723545, LOX, LOXL1, LPAR6, LPCAT4, LPXN, LRCH1, LRCOL1, LRIG2, LRMDA, LRP1,
LRP10, LRP2BP, LRP4, LRRC1, LRRC15, LRRC24, LRRC26, LRRC3, LRRC3C, LRRC41, LRRC45, LRRC49, LRRC4C, LRRC66, LRRC71, LRRC73, LRRC8B, LRRC8C, LRRK1, LRRN3, LSM11, LSM2, LSMEM1, LSR, LTB,
LTB4R2, LTBP1, LTBP2, LTBP4, LTBR, LUC7L, LUZP1, LY6G5B, LY6G5C, LYL1, LYRM7, LYRM9, LYSMD1, LYZL6, M1AP, M6PR, MACROD1, MADCAM1, MAF1, MAFA, MAFF, MAFK, MAGEL2, MAGIX, MAGT1,
MAML2, MAN1A1, MAN2A1, MAN2B1, MAN2B2, MAN2C1, MANBA, MANSC4, MAP1A, MAP3K1, MAP3K11, MAP3K15, MAP3K5, MAP4K5, MAPK14, MAPK8IP3, MAPK9, MAPKAPK3, MAPKAPK5, MAPKBP1, MARCHF3, MARCHF5, MARCHF9, MARCKS, MARCKSL1,
MARF1, MARS1, MAS1, MAST2, MATCAP1, MATCAP2, MBD1, MBD4, MBOAT7, MC1R, MC3R, MC5R, MCAT, MCM5, MED11, MED13, MED23, MED27, MED4, MEF2A, MEGF10, MEGF8, MEIS1, MELTF, MEMO1,
MEP1B, MESP1, METAP1D, METTL13, METTL17, METTL21A, METTL25B, METTL2A, MEX3B, MFSD8, MGARP, MGAT5, MGAT5B, MGST3, MICAL2, MICAL3, MIDN, MIEN1, MIER3, MIF4GD, MIGA2, MIIP, MIMS2, MINPP1, MIPOL1,
MIR103A2, MIR1199, MIR129-1, MIR130A, MIR141, MIR143, MIR145, MIR148B, MIR149, MIR187, MIR192, MIR194-2, MIR200C, MIR24-2, MIR27A, MIR2861, MIR3065, MIR338, MIR3960, MIR425, MIR449A, MIR449B, MIR449C, MIR484, MIR499A,
MIR615, MIR718, MIR759, MIR92B, MISO1, MITD1, MLF2, MLLT1, MLLT3, MLST8, MLXIPL, MMP14, MMP17, MMP19, MND1, MOB3B, MOB3C, MOCS1, MOK, MORC4, MORF4L2, MORN2, MORN3, MPC1, MPND,
MPP2, MRGPRE, MRM1, MRM2, MRPL17, MRPL30, MRPL38, MRPL39, MRPL4, MRPL45, MRPL50, MRPL53, MRPL9, MRPS12, MRPS14, MRPS23, MRPS26, MRPS35, MS4A10, MSANTD1, MSH4, MSRA, MSRB1, MSRB2, MST1R,
MTERF1, MTERF2, MTF1, MTFMT, MTFP1, MTHFS, MTMR3, MTMR9, MTNR1A, MTRES1, MTRF1L, MTTP, MTX1, MUC1, MX2, MXD1, MXD3, MYCL, MYH4, MYL12A, MYL12B, MYLK4, MYO1D, MYO1H, MYO3B,
MYO7A, MYOCD, MYOF, MYOG, MYOM3, MYOZ1, N4BP2, N4BP2L2, NAA20, NAAA, NABP2, NAGPA, NAGS, NALF2, NANOG, NAPA, NARF, NAT9, NBN, NCAM2, NCAPG, NCBP3, NCEH1, NCF1, NCKIPSD,
NCMAP, NCOA3, NDOR1, NDRG1, NDST1, NDUFA6, NDUFAF2, NDUFAF4, NDUFAF6, NDUFB10, NDUFC1, NDUFS7, NDUFV1, NDUFV2, NDUFV3, NECAP1, NECTIN1, NECTIN2, NEDD4L, NEK3, NEK5, NEK8, NEK9, NES, NEU1,
NEURL1B, NEURL2, NEUROG2, NFIL3, NFKB2, NFKBIL1, NFS1, NFX1, NGDN, NGFR, NHEJ1, NHERF4, NHLRC1, NHLRC4, NHP2, NIBAN3, NIF3L1, NIFK, NIPAL1, NIPAL3, NIPBL, NIT2, NKPD1, NLRC4, NLRC5,
NLRX1, NME1, NME6, NME8, NMNAT2, NMRK2, NMUR1, NNMT, NOB1, NOG, NOL4L, NOL8, NONO, NOP10, NOP9, NOPCHAP1, NOVA1, NPBWR1, NPC1, NPDC1, NPFF, NPHP3, NPL, NPM3, NPR1,
NPR2, NPTX1, NR1H3, NR1I2, NR2C1, NR2F1, NR3C1, NR6A1, NRG4, NRN1L, NRTN, NRXN1, NRXN2, NSFL1C, NSG2, NSUN4, NT5C, NT5C1A, NT5M, NTAN1, NTN5, NTNG1, NTNG2, NTRK1, NTS,
NUDT1, NUDT17, NUDT19, NUF2, NUP133, NUP50, NUP85, NUP98, NUTF2, NWD1, NXN, NXPE4, NXPH1, NYAP1, OCM, OCSTAMP, ODAD1, OGFOD2, OLFM2, OLFML2A, OLFML3, OMA1, OPN3, OPN5, OPRD1,
OR11H4, OR12D2, OR1M1, OR2AG2, OR2C1, OR2H2, OR51M1, OR56A5, OR6P1, OR6S1, ORAI1, ORAI3, OSGIN1, OTOF, OTOS, OVCA2, OXCT1, OXLD1, OXT, P2RX1, P2RY13, P2RY6, PACRG, PADI2, PAFAH2,
PALM, PALS2, PAPSS2, PAQR8, PARK7, PARL, PARM1, PARP11, PARP3, PARP9, PAXBP1, PCBD2, PCDHA2, PCDHA3, PCDHA4, PCDHA8, PCDHA9, PCDHB10, PCDHB11, PCDHB12, PCDHB14, PCDHB15, PCDHB16, PCDHB17P, PCDHB18P,
PCDHB19P, PCDHB2, PCDHB3, PCDHB4, PCDHB5, PCDHB6, PCDHB7, PCDHB9, PCDHGA1, PCDHGA10, PCDHGA11, PCDHGA12, PCDHGA3, PCDHGA4, PCDHGA6, PCDHGA8, PCDHGB2, PCDHGB3, PCDHGB4, PCDHGB5, PCDHGB6, PCDHGB7, PCED1A, PCNX1, PCNX2,
PCNX3, PCP4, PCSK1N, PDCD2L, PDE12, PDGFD, PDGFRA, PDHB, PDK2, PDLIM2, PDLIM7, PDRG1, PDS5A, PDS5B, PDXDC1, PDXP, PDZD2, PDZD7, PDZD9, PEAK1, PEAR1, PENK, PEX1, PEX10, PEX11G,
PEX26, PEX5, PEX7, PFKFB1, PFKL, PFN2, PFN4, PGA5, PGAM5, PGAP2, PGBD1, PGCKA1, PGM3, PHACTR3, PHF1, PHF2, PHF23, PHLDA1, PHLDB1, PHLPP1, PHLPP2, PHOSPHO2, PHTF1, PHYH, PHYKPL,
PI16, PIDD1, PIGK, PIGQ, PIGV, PIGY, PIGZ, PIK3AP1, PIK3IP1, PIK3R5, PIM1, PIM2, PIN1, PINK1, PIP5K1A, PIP5K1B, PIP5K1C, PIP5KL1, PITPNC1, PITPNM1, PKLR, PKN3, PLA2G1B, PLA2G6, PLAAT3,
PLAC8L1, PLCD3, PLCG1, PLCL1, PLCL2, PLD2, PLEC, PLEKHB1, PLEKHG2, PLEKHG4, PLEKHG5, PLEKHO2, PLGRKT, PLIN3, PLK4, PLPP2, PLPP5, PLRG1, PLSCR5, PLXDC1, PLXNA1, PLXNA2, PLXND1, PMFBP1, PMM1,
PMPCB, POC1A, POGZ, POLA2, POLD1, POLD2, POLE, POLE2, POLM, POLQ, POLR1C, POLR2F, POLR3E, POM121, POMC, POP5, POP7, POU2F1, POU2F2, PPA2, PPARD, PPDPF, PPEF2, PPFIA4, PPIP5K1,
PPM1F, PPM1G, PPM1J, PPM1N, PPOX, PPP1R14A, PPP1R21, PPP1R36, PPP1R3C, PPP1R42, PPP2CB, PPP2R2D, PPP3R1, PPP6R2, PPT2, PPY, PRCP, PRDM1, PRELID1, PREP, PREX1, PRKN, PRLHR, PRMT9, PRND,
PRODH2, PROM2, PRPH, PRPSAP1, PRR5, PRRC2A, PRRC2C, PRSS27, PRSS41, PRSS56, PRSS57, PRXL2C, PSIP1, PSMA1, PSMB4, PSMB5, PSMB6, PSMC3, PSMC3IP, PSMC4, PSMD1, PSMD11, PSMG1, PSORS1C2, PSPC1,
PTCHD3, PTEN, PTGER3, PTGER4, PTGES2, PTGR1, PTH2R, PTK2B, PTMS, PTPN2, PTPN7, PTPRE, PTPRF, PTPRT, PTPRU, PTPRVP, PTS, PUF60, PWWP3B, PXMP2, PXN, PYCARD, PYCR3, PYROXD1, QDPR,
QKI, QTRT1, RAB11FIP4, RAB13, RAB24, RAB27A, RAB31, RAB32, RAB37, RAB5IF, RABAC1, RABIF, RAC3, RAD1, RAD51D, RAD9A, RADIL, RAE1, RAI1, RALGDS, RALGPS2, RAMAC, RAMP1, RAPGEF1, RAPGEF3,
RASA4, RASD1, RASGEF1A, RASGEF1C, RASGRP2, RASIP1, RASL11A, RASSF5, RBAK, RBIS, RBM14, RBM15B, RBM17, RBM28, RBM46, RBM48, RBM4B, RBP7, RBPJL, RBPMS, RCC1, RCHY1, RDH11, RDH13, RDX,
REC114, RELT, RENBP, REPS1, REV1, REX1BD, REXO1, RFC1, RFFL, RFLNB, RFPL4B, RFTN1, RFWD3, RFX2, RFX7, RGMA, RGS14, RGS18, RGS20, RGS3, RGS9, RHBDD2, RHBDF1, RHBDF2, RHOF,
RHOQ, RHOU, RICTOR, RIMBP3, RIMKLA, RINL, RIPOR3, RMDN3, RMP64, RNASEH2B, RND2, RNF10, RNF125, RNF126, RNF139, RNF166, RNF169, RNF170, RNF181, RNF183, RNF185, RNF207, RNF215, RNF216, RNF41,
RNF43, RNF8, RNH1, RNPEPL1, ROMO1, RP2, RPH3AL, RPL11, RPL14, RPL18A, RPL24, RPL27, RPL3L, RPL7L1, RPP14, RPP21, RPP25L, RPP30, RPRM, RPS14, RPS16, RPS4Y2, RPS6KC1, RRH, RRP1,
RRP36, RRP9, RRS1, RSBN1, RSPO2, RTCA, RTL9, RTN2, RTN4, RTN4R, RTN4RL1, RUBCNL, RUFY4, RWDD2A, RWDD3, RXFP3, RYR1, S100A14, S100A16, S100A7A, S1PR1, SAA3P, SACK1D, SACK1H, SAMD1,
SAMD4A, SAMD4B, SAMD5, SAMD9L, SAP18, SAP25, SARS2, SASS6, SAT1, SAXO5, SBF1, SCAF8, SCAI, SCAND1, SCAP, SCARA5, SCARB2, SCARNA8, SCG2, SCGB1C1, SCGB3A1, SCLT1, SCN2B, SCN3A, SCN5A,
SCNM1, SCNN1G, SCO2, SCRN2, SCT, SDAD1, SDC1, SDHAF3, SEC11A, SEC14L1, SEC14L5, SEC24C, SEC31B, SECISBP2, SELENOI, SELENOM, SELL, SEMA3C, SEMA5B, SENP3, SERF2, SERPINB1, SERPINB9, SESN3, SETD2,
SETD3, SETMAR, SFN, SFR1, SFXN3, SGF29, SH2D4B, SH3BP2, SH3BP5, SH3GLB1, SH3KBP1, SH3RF1, SHROOM1, SIGLEC15, SIGLEC5, SIK1, SIK2, SIK3, SIL1, SIPA1L1, SIRT4, SIRT7, SIX5, SKA1, SLC10A2,
SLC10A4, SLC12A2, SLC12A3, SLC12A9, SLC16A11, SLC16A3, SLC17A7, SLC1A4, SLC22A14, SLC22A23, SLC22A7, SLC23A3, SLC25A1, SLC25A10, SLC25A22, SLC25A23, SLC25A31, SLC25A34, SLC25A38, SLC25A44, SLC25A45, SLC26A2, SLC26A6, SLC2A13, SLC2A4,
SLC30A1, SLC30A5, SLC33A2, SLC35B1, SLC35C1, SLC35E4, SLC35G3, SLC36A1, SLC37A1, SLX9, SNORC, SPACA9, SPMIP4, STPG4, STUM, TAFA2, TEDC1, TENT5A, TENT5B, TENT5D, TESMIN, TEX44, THAP12, TIMCC, TMEM121B,
TMEM250, TOGARAM2, TRIR, TRMO, TSLIG3B, UQCC4, VEGFD, VPS35L, VSIR, XTBD1, YJU2, ZFTA, ZFTRAF1, ZNG1A

Gene list: RAD21_MEL cell line_mm9_1
